GO term: mating behavior
Species: Rattus norvegicus
Database: Gene Ontology annotations
Description: The behavioral interactions between organisms for the purpose of mating, or sexual reproduction resulting in the formation of zygotes.
Identifier: GO:0007617
Synonyms: mating behaviour
Parent terms: is a reproductive behavior
Child terms with annotated genes: courtship behavior (6); copulation (15); mating behavior, sex discrimination (2); male mating behavior (11); female mating behavior (14)
Aspect: biological process
Evidence codes: IBA biological aspect of ancestor; IEA electronic annotation; IMP mutant phenotype; ISO sequence orthology; ISS sequence or structural similarity

Genes annotated directly (5):
- Th (tyrosine hydroxylase): acts upstream of or within, ISO | involved in, IBA
- Cyp11a1 (cytochrome P450, family 11, subfamily a, polypeptide 1): involved in, IMP PMID:16101892
- Mapk8ip2 (mitogen-activated protein kinase 8 interacting protein 2): involved in, IEA; ISO
- Oxtr (oxytocin receptor): involved in, IEA
- App (amyloid beta precursor protein): acts upstream of or within, ISO | involved in, ISS

Genes annotated directly: acts upstream of or within, ISO (4):
- Drd5 (dopamine receptor D5)
- Aplp2 (amyloid beta precursor like protein 2)
- Ube2q1 (ubiquitin conjugating enzyme E2 Q1)
- Drd1 (dopamine receptor D1)

Further genes annotated to more specific terms (32):
- Ncoa2 (nuclear receptor coactivator 2)
- P2rx1 (purinergic receptor P2X 1)
- Ppp1r9b (protein phosphatase 1, regulatory subunit 9B)
- Grin1 (glutamate ionotropic receptor NMDA type subunit 1)
- Ar (androgen receptor)
- Ddo (D-aspartate oxidase)
- Klk14 (kallikrein related-peptidase 14)
- Thra (thyroid hormone receptor alpha)
- Dmrta1 (DMRT-like family A1)
- Xndc1n (XRCC1 N-terminal domain containing 1, N-terminal like)
- Fuom (fucose mutarotase)
- Avp (arginine vasopressin)
- Pten (phosphatase and tensin homolog)
- Avpr1a (arginine vasopressin receptor 1A)
- Nhlh2 (nescient helix loop helix 2)
- Serpine2 (serpin family E member 2)
- Slc6a4 (solute carrier family 6 member 4)
- Serpina5 (serpin family A member 5)
- Dnm3 (dynamin 3)
- Ppp1r1b (protein phosphatase 1, regulatory (inhibitor) subunit 1B)
- Tacr1 (tachykinin receptor 1)
- Trpc2 (transient receptor potential cation channel subfamily C member 2)
- Hexb (hexosaminidase subunit beta)
- Tgm4 (transglutaminase 4)
- Abat (4-aminobutyrate aminotransferase)
- Oprm1 (opioid receptor, mu 1)
- Ncoa1 (nuclear receptor coactivator 1)
- Pgr (progesterone receptor)
- Grn (granulin precursor)
- Oxt (oxytocin/neurophysin I prepropeptide)
- Thrb (thyroid hormone receptor beta)
- Acvr2a (activin A receptor type 2A)
